Organism: Homo sapiens
Source: Rat Genome Database disease ontology annotations
Evidence codes: IMP mutant phenotype; ISO sequence orthology

Genes annotated directly (2):
- PTAFR (platelet activating factor receptor): treatment, ISO PMID:10770284
- CSF3 (colony stimulating factor 3): treatment, IMP PMID:2475183

Disease: Neutrophilia
A transient increase in the number of neutrophils in a body fluid
Identifier: DOID:9008232
Synonyms: neutrophilic leukocytosis
Parent terms: is a Leukocytosis
